ZNF530 (zinc finger protein 530)
Homo sapiens, ChEA3 tissue library, other lower GI

Content: genes co-expressed with the factor in samples of this tissue

Co-expressed genes (300):
ZNF772, ZNF571, ZNF85, ZNF416, THAP9, AGGF1, ZNF470, PCDHB13, ZNF559-ZNF177, NKIRAS1, ZNF699, ZNF790, ZNF845, ZNF43, ZNF184, MTERF1, NEMP2, ZNF420, NUP107, CTDSPL2, KLHL27, POT1, ZKSCAN2, ZNF780A, ZNF480,
HACE1, ZNF594, PUS7L, MCM8, CCDC91, TAC4, ZNF41, ERV3-1, HDX, C5orf34, MTAP, ANKRD20A19P, ALG10B, INTS7, ZNF44, ZNF675, KCNC2, RBBP8, WDR89, ZNF286A, KIF2A, TEX9, ZNF260, CEP128, PROX2,
WHAMMP2, RBM12B, SP4, ZNF776, CDC27, SAXO2, RAD50, NSD3, GGNBP1, ZNF286B, FANCM, ZNF614, ZGRF1, ORC3, RP11-484L7.1, EFCAB6, CREB1, TMTC4, RUFY2, CNTF, PIK3C3, ZNF468, REST, RP11-522B15.6, CCSAP,
TRIM33, CBR4, ZNF484, ZNF510, PIAS2, VIRMA, ZNF84, FAM47E, PRMT3, ZNF678, PIBF1, ZNF441, MPHOSPH9, LECT2, THOC1, CCNT1, GTF3C3, HTRA4, CEP97, RP11-1023L17.1, RNF2, ZNF613, CH17-64J14.4, RBBP4, ERI1,
ZNF140, ANKEF1, LDHAL6CP, PCNX4, ZNF280D, BRCC3, FAM149B1, ZBED5, TPRXL, CNTN5, ZBTB37, SLC39A10, HBS1L, ZNF649, TAF2, TMTC3, PFN1P2, NCAPG, ZNF624, MYEF2, ZNF638, ZNF354C, PAPOLG, PTPN4, ZNF808,
LINS1, ZNF780B, SUV39H2, ZNF37BP, WDHD1, GPR137C, ABRAXAS1, ZNF175, ZNF737, ZNF195, BRCA2, AC000367.1, THUMPD3, LHFPL5, SUZ12, ASB4, ANGEL2, ZNF667, CAPRIN2, MAP4K5, GIN1, NANP, ZNF254, CAPS2, ZNF736,
RP11-453N18.1, ZNF141, FASTKD2, ZNF256, ZNF229, USP31, NPAP1, ZNF564, HDAC9, ZNF136, ZNF709, NLN, RBAK, ZNF28, MTMR7, GPLD1, LHX4, RTKN2, WRN, TMOD3, ZNF548, MAP3K1, ZNF17, PHF6, KLHL7,
OSGEPL1, ZNF92, ZNF702P, STXBP4, ZNF621, TYW5, ERCC8, ZNF322, DZIP3, SPIN4, TAOK1, ZNF221, ICE2, ZNF443, ZBED8, RAB11FIP2, TRIM23, OR11A1, G2E3, NEK4, TPTE2P2, CACNB4, PSPC1, CHM, KTN1,
ZMYM4, IFT70A, AHCTF1, CDH12P2, RP11-526D8.11, ZNF623, ZNF350, POGLUT1, RBL1, EFCAB7, CATSPERT, DUSP19, EPHA6, SMARCAD1, KNTC1, PCM1, RMP64, RNMT, ZNF627, DYNAP, ZSCAN20, ZNF493, RP11-526A4.1, PTBP2, MELK,
BCLAF1, CRYZP1, OBI1, ATP5F1AP10, ZNF519, INTS2, ZNF782, ZNF93, PDE6C, ZNF426, ZFP28, ABI2, IFT70B, USP37, TMEM184C, GPATCH2L, MTX3, EIF4E, SLC38A6, RP5-1021I20.4, TAF1A, MTCYBP14, SCAF11, ACSM6, GMPS,
RFTN2, SMAD5, SMC6, WDR36, ZNF107, AASDHPPT, MATR3, ERGIC2, RPRD1A, TPH2, AL596220.1, PALM2AKAP2, ARIH1, E2F5, B4GALT6, ZBTB44, ZFP1, IGFL4, WDR35, ZPBP2, ZMYM2, NAALADL2, ZNF112, PARP8, NSUN3,
MALT1, CENPI, MIB1, PALB2, PAXBP1, REPS2, GRPEL2, TAS2R20, ZNF546, ZNF626, CTD-2331H12.8, RP4-814D15.1, FNBP1L, TCAIM, ZNF121, GS1-124K5.2, C21orf91, YIPF6, MTBP, MFAP3, ZNF180, DELEC1, ZFP30, ATAD2, BET1
